Organism: Mus musculus
Source: Gene Ontology annotations
Aspect: biological process
Evidence codes: IEA electronic annotation; IEP expression pattern; IGI genetic interaction; IMP mutant phenotype

Genes annotated directly (7):
- Col2a1 (collagen, type II, alpha 1): involved in, IEP PMID:9119111
- Eya1 (EYA transcriptional coactivator and phosphatase 1): acts upstream of or within, IGI with Six1 PMID:22513373
- Gata3 (GATA binding protein 3): acts upstream of or within, IMP PMID:11135239
- Get1 (guided entry of tail-anchored proteins factor 1): acts upstream of or within, IMP (occurs in cochlear inner hair cell) PMID:27458190
- Pax8 (paired box 8): involved in, IEA
- Six1 (sine oculis-related homeobox 1): acts upstream of or within, IMP (results in development of otic pit) PMID:16916509; IGI with Eya1 PMID:22513373
- Sox9 (SRY (sex determining region Y)-box 9): involved in, IEP PMID:9119111

Further genes annotated to more specific terms (8):
Fgfr2, Tcap, Tbx1, Hesx1, Fgf10, Cep290, Fgf8, Fgf3

GO term: otic vesicle development
The process whose specific outcome is the progression of the otic vesicle over time, from its formation to the mature structure. The otic vesicle is a transient embryonic structure formed during development of the vertebrate inner ear.
Identifier: GO:0071599
Parent terms: is a sensory organ development; is a tube development; is a inner ear development; is a epithelium development
Child terms with annotated genes: otic vesicle morphogenesis (10)
